MP_ABNORMAL_OCCIPITAL_LOBE_MORPHOLOGY
Mus musculus, MSigDB 2026.2.Mm, Mammalian Phenotype Ontology

any structural anomaly of the posterior part of the cerebral hemisphere

Exact source: MP:0000804

Members (13):
- Rem2 (rad and gem related GTP binding protein 2)
- Cul3 (cullin 3)
- Ccdc85c (coiled-coil domain containing 85C)
- Tuba1a (tubulin, alpha 1A)
- Foxg1 (forkhead box G1)
- Atp7b (ATPase, copper transporting, beta polypeptide)
- Ap3b1 (adaptor-related protein complex 3, beta 1 subunit)
- Braf (B-Raf proto-oncogene, serine/threonine kinase)
- Hivep2 (human immunodeficiency virus type I enhancer binding protein 2)
- Ppt1 (palmitoyl-protein thioesterase 1)
- Tenm2 (teneurin transmembrane protein 2)
- Arhgap33 (Rho GTPase activating protein 33)
- Pirb (paired Ig-like receptor B)
